Relations of Homo sapiens TGM6 in curated interaction databases, through Pathway Commons

TGM6 interacts with MRPS9 (IntAct/BioGRID) [PMID 30021884].